Organism: Homo sapiens
Source: Harmonizome dataset GO Biological Process Annotations 2015
Set type: biological process

Genes (9):
- CCBE1 (collagen and calcium binding EGF domains 1)
- CCM2 (CCM2 scaffold protein)
- ENG (endoglin)
- HEG1 (heart development protein with EGF like domains 1)
- NOTCH1 (notch receptor 1)
- PITX2 (paired like homeodomain 2)
- PROX1 (prospero homeobox 1)
- TBX20 (T-box transcription factor 20)
- VEGFA (vascular endothelial growth factor A)

Set: venous blood vessel morphogenesis
The process in which the anatomical structures of venous blood vessels are generated and organized. Veins are blood vessels that transport blood from the body and its organs to the heart. (Gene Ontology, GO_0048845)
Link: http://amigo.geneontology.org/amigo/term/GO:0048845
